Compounds and their targets, Probes & Drugs
Organism: Homo sapiens

PD137889: TGM2 (covalent; biochemical pActivity 5.78)
PD137929: TGM2 (covalent; biochemical pActivity 5.9)
PD138236: TGM2 (covalent; biochemical pActivity 5.96)
PD137885: TGM2 (covalent; biochemical pActivity 5.96; cellular pActivity 5.96)
PD225260: TGM2 (covalent; biochemical pActivity 6.0)
PD225262: TGM2 (covalent; biochemical pActivity 6.0)
PD137913: TGM2 (covalent; biochemical pActivity 6.04)
PD137873: TGM2 (covalent; biochemical pActivity 6.12)
PD137903: TGM2 (covalent; biochemical pActivity 6.19)
PD137953: TGM2 (covalent; biochemical pActivity 6.1; cellular pActivity 6.1); F13A1 (biochemical pActivity 4.46); TGM1 (biochemical pActivity 4.82)
PD225274: TGM2 (covalent; biochemical pActivity 6.24)
PD137917: TGM2 (covalent; biochemical pActivity 6.4; cellular pActivity 6.4)
PD235425: TGM2 (covalent; biochemical pActivity 6.82)
PD139585: TGM2 (covalent; biochemical pActivity 6.85); F13A1 (covalent; biochemical pActivity 6.06); TGM1 (biochemical pActivity 5.06)
compound 11 [PMID: 37449845]: TGM2 (inhibitor; biochemical pActivity 4.16; cellular pActivity 4.16)
ZED-1227: TGM2 (inhibitor; biochemical pActivity 7.28)
ERW1041E: TGM2 (inhibitor; covalent; biochemical pActivity 5.8); TGM1 (covalent)
PD193952: TGM2 (inhibitor; covalent; biochemical pActivity 6.7); TGM1 (biochemical pActivity 4.35)
PD228765: TGR (biochemical pActivity 4.0)
PD227212: TGR (biochemical pActivity 4.0); IMPA1 (biochemical pActivity 6.45)
WAY-358425: TGR (biochemical pActivity 4.05)
PD120569: TGR (biochemical pActivity 4.05)
methyl 4-(3-methylbenzamido)benzoate: TGR (biochemical pActivity 4.05)
WAY-347675: TGR (biochemical pActivity 4.05); ALDH1A1 (biochemical pActivity 4.55)
WAY-380417: TGR (biochemical pActivity 4.05); FTL (biochemical pActivity 4.85)
PD226212: TGR (biochemical pActivity 4.05); GAA (biochemical pActivity 4.7)
PD233022: TGR (biochemical pActivity 4.05); LEF (biochemical pActivity 5.6); GAA (biochemical pActivity 4.95)
PD228473: TGR (biochemical pActivity 4.05); RXFP1 (biochemical pActivity 5.45); THRB (biochemical pActivity 5.0)
PD232532: TGR (biochemical pActivity 4.05); SMN1 (biochemical pActivity 8.35); POLB (biochemical pActivity 4.05)
PD229914: TGR (biochemical pActivity 4.1); TP53 (biochemical pActivity 4.5)
PD145058: TGR (biochemical pActivity 4.15)
WAY-278089: TGR (biochemical pActivity 4.15); FTL (biochemical pActivity 5.45)
PD231634: TGR (biochemical pActivity 4.2); FFP (biochemical pActivity 4.05); NS1 (biochemical pActivity 5.45)
PD229752: TGR (biochemical pActivity 4.2); TP53 (biochemical pActivity 6.7); LMNA (biochemical pActivity 4.7)
ML096 Analog: TGR (biochemical pActivity 4.25)
ML359 Analog: TGR (biochemical pActivity 4.25)
CL-400995: TGR (biochemical pActivity 4.25)
Ascr#3: TGR (biochemical pActivity 4.25)
PD227745: TGR (biochemical pActivity 4.25)
PD231839: TGR (biochemical pActivity 4.25)
